# fructose 1,6-bisphosphate metabolic process

Organism: Homo sapiens
Source: Harmonizome dataset GO Biological Process Annotations 2025
Set type: biological process
Association: gene-biological process associations from curated gene annotations
Measurement: association by literature curation

The chemical reactions and pathways involving fructose 1,6-bisphosphate, also known as FBP. The D enantiomer is a metabolic intermediate in glycolysis and gluconeogenesis. (Gene Ontology, GO_0030388)

Genes (8):
FBP1, ALDOC, PFKP, PFKL, ALDOB, PCNX4, PFKM, LOC112694756

Link: http://amigo.geneontology.org/amigo/term/GO:0030388
